SNUC4
Homo sapiens, Harmonizome dataset DepMap CRISPR Gene Dependency

cell line derived from large_intestine (Cancer Cell Line Encyclopedia)

Link: https://depmap.org/portal/cell_line/ACH-000959
Set type: cell line
Association: gene-cell line associations by sensitivity of cell line to gene knockdown
Measurement: relative cell proliferation

Genes (554):
AMER1, PUS7, LAMA1, NSUN2, LRRN4, AGR2, GON7, SMARCD3, OR52N2, SATB2, ROCK1, UBR1, BMPR2, KNG1, UPK3A, MACC1, TERF2IP, CYP2E1, XIRP2, KPNA5, AXIN1, SEC14L3, ZNF777, LPCAT4, TGFBR2,
ADAMTSL2, AHI1, WBP2NL, SLC27A2, DUS2, CNTRL, SCAF8, TRMT10B, ATP7A, WFDC10A, RAB39A, TRPM8, INO80D, GLRA1, KRTDAP, TAOK1, TMEM80, LIPG, CBY2, TSPAN13, AVEN, TMEM208, SKIC3, ALPI, TPBGL,
COL5A3, HSPA4, HM13, CUZD1, SEC23B, KRTAP12-1, PAOX, ISM2, RBM27, GSAP, GOLGA2, OAF, EEF1E1, RBM47, CTSL, F3, DAPK3, SMAD7, CTAGE1, C4BPB, ZNF474, FHIP2A, AHSP, KRTAP13-3, CDX2,
MORN4, OR10H1, RBM26, NEK11, OR2T4, DNASE2, OR11A1, TMOD1, DDX39A, TRIM67, FAM117B, TGM1, CFD, DRGX, CCNL2, AEN, TNRC6A, MYLIP, RAB43, ZNF219, IPO4, FOXA1, ZNF416, ATOX1, SLCO4C1,
RPL22L1, KCND2, WRN, LCTL, UTP14C, RREB1, CCDC124, NLRP1, NIPSNAP3B, ZNF561, SCN1B, TCEA2, TMEM54, PEX26, DENND4C, USP24, SLC23A3, ALDOB, HDIP1, ZNF205, ERP29, YWHAH, TCF7L2, MYO1B, EPS8L2,
CLNK, SBK1, WDR62, C18orf32, MAST4, STAC, OSCAR, HDAC7, SPRING1, UNC119B, FAM110D, PGBD2, LRMDA, FYRD1, IPO5, FAM185A, RAB11FIP3, ZNF766, GABRP, PLCD1, TRMT1, HTR2A, BLOC1S3, GPR84, CCL5,
KIAA0930, KRT71, ACTA1, ATF6B, TAP1, OR4C13, TRIP11, STRN4, BCL2L10, MAGEE1, ARHGEF28, KIAA1549L, SAMHD1, B3GAT2, TEC, DGKZ, VWA1, PEX12, GLTP, CLIP4, ZC3H7B, GIGYF2, ATG14, SLC27A5, MAGEF1,
UBQLN1, BCAP31, MTCH2, AGXT, SLC5A4, SYDE2, OR9A4, LKAAEAR1, IL6, KIAA1586, OTUD7A, USP38, ARSB, PRKX, SLPI, SEC31A, GALNT8, ALDH16A1, CCDC198, CRYGB, ZFR, TSTD1, BICRAL, VLDLR, F9,
PDIA4, JUP, BARHL2, MPPED1, CRELD2, AP3S2, DEPDC5, ZNF695, LGR5, RNF38, GPR142, ZNF550, ANO5, ZNF670, IP6K3, UBE4B, OTOL1, DEPTOR, SAMD13, PILRB, CTNNB1, ANKRD18A, DNAH12, KLHL32, SMDT1,
MAP3K3, HNRNPLL, TMEM237, ERAP2, TEX46, TIMP3, OSBPL9, DUSP16, SLC17A4, MAP1LC3A, ZNF37A, CD302, STK40, TRIT1, TIMP2, VPS26C, ZNF730, SOS1, THUMPD1, PCSK7, SMKR1, FCN2, PCDH7, CBR3, TPGS2,
PAGR1, SEC22C, CAPN15, PEX6, MYB, THAP6, MTRES1, CEACAM4, KCNAB3, TGFBR1, FBXW12, OR8J1, TTC7A, ADNP2, CDCA3, IDI2, APBA2, SPIC, TRIM54, GRB14, GRID1, BBC3, H2BC26, APEX1, OR2T27,
ADM5, RNASEH1, ST7, LRRC14, OR51T1, PTPRD, SHC1, OR10G9, CDH19, ZC3H12B, KXD1, SNURF, ROBO2, TTC33, MLEC, VN1R4, CITED2, GPR63, PRR12, SMIM13, AIPL1, WAPL, HMGXB3, OR2L13, ZNF284,
HNF1B, SKIC2, EPC1, PEX2, CCL11, PLA2G2E, MKKS, ASPH, HOXB7, FABP12, TM7SF3, RFX8, SC5D, CCDC175, CXCL16, POU6F1, PTOV1, GATD3, IL20, NYX, TACR3, DAZAP1, CDH5, UBE2Z, C6orf89,
RAET1L, CPNE5, TMED6, SLC9A7, DIDO1, SGSM1, NR2C2, DHRS11, PLEKHG7, NDUFAF2, SAMD4A, ESYT1, DEPDC1, ANAPC13, FABP4, SLC25A34, MOV10L1, WASF1, HNF4A, ALKBH3, KRT25, DACT1, PPM1G, BRINP2, GRAMD2A,
RBM44, AGBL2, NETO1, NPPA, CD1A, FAM107A, PPM1D, AMFR, OR13H1, SOX9, CNFN, MYO1E, FITM2, PCDHGC3, STOX2, PEX19, MUSTN1, OR52H1, GRIN2A, CDK13, BARX1, ANKMY2, CARD19, GARIN4, S100A5,
DYNC1LI2, NFYA, TBXAS1, MKRN3, TGIF1, FIBP, RCOR1, TMEM115, NKAIN1, CELA3A, COG7, AKAP12, ARRDC1, CLN8, ANXA2R, MEMO1, NSUN6, PCDHB2, MTX3, TNNI3K, NGLY1, CA7, PKIG, RTL1, LGALS3,
CLEC4D, ANGEL1, EGFR, RNF181, CASP10, LHX5, ENPP5, HSD3B2, SLC25A22, RNASE1, USP30, FOSL2, CEP78, ULBP2, TTLL1, A4GALT, NTN3, OR52B6, ELOVL6, MTDH, GARIN3, HK3, CYTH4, KIF1C, PRAMEF12,
WDR4, SPZ1, CHD5, WDR20, WNT8B, ZNF232, PRRC2C, H2AP, RABIF, PNOC, ECHDC1, LONRF3, RNF214, TTLL11, DNAH5, ATXN7L3B, SREBF1, MTFP1, GSTA1, UNG, UQCC3, MLLT6, SFTPB, ACSF3, EFNA2,
RERG, DIS3L, SH2B3, CCDC87, TTL, NIBAN1, CTF1, POLG2, PDS5A, CHD2, MDM4, VAV3, KRT5, GNG13, NSRP1, ARL10, PTDSS1, FASN, TEDC2, DACH1, LPA, PAXIP1, KLHL38, PEDS1, TTLL4,
RBM34, DUSP14, TANC1, HECTD2, HESX1, PGR, PFDN4, SYNPO2L, PCMT1, LBX1, POLR2M, SH3RF2, HNRNPR, GYS1, APOBEC3H, APC, KCNS1, DNAH9, PPP1R14C, UCHL3, BRCA1, WNT7A, VIPAS39, PRKAR2A, AVPR1A,
SPTLC2, CBX5, EXOC3L4, EXOC4, H2BC14, IL17D, BDH2, TAS2R10, PTCH1, NSFL1C, CRYBA1, DMXL2, ZDBF2, PTTG1, RASAL3, CDH23, FILIP1, CSDE1, DHX32, INMT, ITGAM, LIN54, ZDHHC4, ADRM1, ACTA2,
HSDL2, DNAJB7, ADAMTS15, DMRT3, ZNF500, ADCK5, GALNTL6, SLC13A3, TRIM61, RRAS, TMX2, CALCA, MMACHC, PRSS58, SRSF5, LRRC8E, VMA21, ACD, GPX2, DBP, AP3B1, EIF5AL1, YOD1, TOM1L1, STK16,
HBS1L, ANKRD31, CALCR, ERBB2
